phosphoribosylglycinamide formyltransferase activity
Gallus gallus, Gene Ontology annotations

Catalysis of the reaction: 10-formyltetrahydrofolate + N1-(5-phospho-D-ribosyl)glycinamide = tetrahydrofolate + N2-formyl-N1-(5-phospho-D-ribosyl)glycinamide.

Identifier: GO:0004644
Parent terms: is a hydroxymethyl-, formyl- and related transferase activity
Aspect: molecular function
Evidence codes: IEA electronic annotation; TAS traceable author statement

Genes annotated directly (2):
- GART (phosphoribosylglycinamide formyltransferase, phosphoribosylglycinamide synthetase, phosphoribosylaminoimidazole synthetase): enables, TAS; IEA
- GARTL (phosphoribosylglycinamide formyltransferase, phosphoribosylglycinamide synthetase, phosphoribosylaminoimidazole synthetase like): enables, IEA
